clearance of foreign intracellular DNA
Homo sapiens, Gene Ontology annotations

A defense process that protects an organism from invading foreign DNA.

Identifier: GO:0044355
Parent terms: is a clearance of foreign intracellular nucleic acids
Aspect: biological process
Evidence codes: IDA direct assay; IEA electronic annotation

Genes annotated directly (6):
- APOBEC3A (apolipoprotein B mRNA editing enzyme catalytic subunit 3A): involved in, IDA PMID:20062055; IEA
- APOBEC3B (apolipoprotein B mRNA editing enzyme catalytic subunit 3B): involved in, IDA PMID:20062055; IEA
- APOBEC3C (apolipoprotein B mRNA editing enzyme catalytic subunit 3C): involved in, IDA PMID:20062055
- APOBEC3D (apolipoprotein B mRNA editing enzyme catalytic subunit 3D): involved in, IDA PMID:20062055; IEA
- APOBEC3F (apolipoprotein B mRNA editing enzyme catalytic subunit 3F): involved in, IDA PMID:20062055; IEA
- APOBEC3H (apolipoprotein B mRNA editing enzyme catalytic subunit 3H): involved in, IDA PMID:20062055; IEA
